# autolysosome membrane

Organism: Bos taurus
Source: Gene Ontology annotations
Aspect: cellular component
Evidence codes: IEA electronic annotation; ISS sequence or structural similarity

A lipid bilayer that surrounds an autolysosome, a single-membrane-bounded vesicle in which endogenous cellular material is degraded.

Genes annotated directly (4):
- RAB30 (RAB30, member RAS oncogene family): located in, ISS; IEA
- RAB39A (RAB39A, member RAS oncogene family): located in, IEA
- RAB39B (RAB39B, member RAS oncogene family): located in, ISS; IEA
- STX17 (syntaxin 17): located in, ISS; IEA

Identifier: GO:0120281
Parent terms: is a lysosomal membrane; part of autolysosome
